Organism: Homo sapiens
Source: miEAA, miRTarBase mature

microRNAs (87):
- hsa-miR-1-3p
- hsa-miR-1245b-3p
- hsa-miR-1279
- hsa-miR-130a-5p
- hsa-miR-142-5p
- hsa-miR-15a-5p
- hsa-miR-15b-5p
- hsa-miR-16-5p
- hsa-miR-195-5p
- hsa-miR-199a-3p
- hsa-miR-199b-3p
- hsa-miR-205-3p
- hsa-miR-205-5p
- hsa-miR-21-5p
- hsa-miR-2113
- hsa-miR-218-5p
- hsa-miR-222-5p
- hsa-miR-23a-3p
- hsa-miR-23b-3p
- hsa-miR-23c
- hsa-miR-302a-3p
- hsa-miR-302b-3p
- hsa-miR-302c-3p
- hsa-miR-302d-3p
- hsa-miR-302e
- hsa-miR-3129-5p
- hsa-miR-3606-3p
- hsa-miR-369-3p
- hsa-miR-372-3p
- hsa-miR-373-3p
- hsa-miR-374a-5p
- hsa-miR-374b-5p
- hsa-miR-378a-5p
- hsa-miR-4282
- hsa-miR-4330
- hsa-miR-4433a-3p
- hsa-miR-4639-5p
- hsa-miR-4695-3p
- hsa-miR-4768-3p
- hsa-miR-499a-3p
- hsa-miR-499b-3p
- hsa-miR-5010-3p
- hsa-miR-513a-3p
- hsa-miR-513c-3p
- hsa-miR-5197-3p
- hsa-miR-519a-3p
- hsa-miR-519b-3p
- hsa-miR-519c-3p
- hsa-miR-520a-3p
- hsa-miR-520b-3p
- hsa-miR-520c-3p
- hsa-miR-520d-3p
- hsa-miR-520e-3p
- hsa-miR-548a-5p
- hsa-miR-548ab
- hsa-miR-548ad-5p
- hsa-miR-548ae-5p
- hsa-miR-548ak
- hsa-miR-548am-5p
- hsa-miR-548ap-5p
- hsa-miR-548aq-5p
- hsa-miR-548ar-5p
- hsa-miR-548as-5p
- hsa-miR-548au-5p
- hsa-miR-548av-5p
- hsa-miR-548ay-5p
- hsa-miR-548b-5p
- hsa-miR-548bb-5p
- hsa-miR-548c-5p
- hsa-miR-548d-5p
- hsa-miR-548h-5p
- hsa-miR-548i
- hsa-miR-548j-5p
- hsa-miR-548k
- hsa-miR-548l
- hsa-miR-548o-5p
- hsa-miR-548w
- hsa-miR-548y
- hsa-miR-556-3p
- hsa-miR-559
- hsa-miR-5590-3p
- hsa-miR-5692b
- hsa-miR-5692c
- hsa-miR-6504-3p
- hsa-miR-6847-3p
- hsa-miR-8054
- hsa-miR-936

microRNA set: ETNK1
